Transcription factor: Stat2 (signal transducer and activator of transcription 2) (part 3 of 3)
Species: Mus musculus
Database: UniBind robust binding sites
Method: ChIP-seq peaks with a well-placed motif match, within 1000 bases of a transcription start site; from most of the collection's experiments

Genes with a site, most supported first, continued:
ENSMUSG00000097875, Lrp12, Angpt1, ENSMUSG00000097805, Eif3e, Eny2, Nudcd1, Ebag9, ENSMUSG00000115563, Rad21, Ext1, Dscc1, Sntb1, Derl1, 9130401M01Rik, Atad2, Mtss1, Sqle, Washc5, Nsmce2, Trib1, Gm2682, Myc, Pvt1, ENSMUSG00000098998,
Ago2, Them6, ENSMUSG00000100880, Ly6e, Zfp41, Pycr3, Gfus, Ccdc166, Hgh1, Mroh1, Dgat1, Vps28, Ppp1r16a, Slc33a2, Lrrc14, Recql4, Zfp7, Gm49527, Zfp647, Apol7e, Myh9, Txn2, Foxred2, Ift27, Gm49694,
Ncf4, Csf2rb, Rac2, Gm36738, Gcat, Eif3l, Pla2g6, Ddx17, Gtpbp1, Gm16575, Cbx6, Npcd, Cbx7, ENSMUSG00000116125, Rpl3, ENSMUSG00000105167, Tab1, Enthd1, Mrtfa, 4930483J18Rik, Slc25a17, Xpnpep3, St13, Rbx1, Ep300,
ENSMUSG00000080527, ENSMUSG00000103520, Zc3h7b, Tef, Tob2, Gm49476, Aco2, Phf5a, Pmm1, Ndufa6, Serhl, Rrp7a, Cyb5r3, Gm49463, Arfgap3, Pacsin2, Ttll1, Mcat, Ttll12, Pnpla3, Mir6392, Samm50, Phf21b, Nup50, Lncppara,
Cdpf1, Gramd4, Brd1, Pim3, Trabd, 1810021B22Rik, Mapk11, Dennd6b, Ppp6r2, Sbf1, Sco2, Gxylt1, Prickle1, Adamts20, Pus7l, Irak4, Slc38a2, Gm38144, Amigo2, Rpap3, Slc48a1, Pfkm, Senp1, ENSMUSG00000097150, Asb8,
Ddx23, Rnd1, Arf3, Lmbr1l, Troap, Gm34284, Spats2, Racgap1, Cers5, Lima1, Gm49494, Atf1, Slc11a2, Gm5475, Dazap2, ENSMUSG00000097093, Galnt6, I730030J21Rik, Eif4b, Soat2, Rarg, Prr13, Gm10337, Tarbp2, Hnrnpa1,
Copz1, Zfp385a, Zfp597, Gm20695, Pam16, Nmral1, Hmox2, Mgrn1, Nudt16l1, Gm16861, Glyr1, Ubn1, Alg1, ENSMUSG00000087168, Eef2kmt, Usp7, Gm1600, Ciita, Dexi, Prm1, Litaf, Txndc11, Gm15897, Bfar, Pphln1-ps1,
A930007A09Rik, Ntan1, ENSMUSG00000099314, Mpv17l, Pdxdc1, Cep20, Mapk1, Sdf2l1, Crkl, Smpd4, Dgcr2, Gm20518, Prodh, Tango2, Gnb1l, Rtl10, ENSMUSG00000060811, B3gnt5, Klhl6, Eif2b5, Polr2h, Magef1, C730014E05Rik, St6gal1, BC106179,
Acap2, Apod, Dlg1, Pigx, Cep19, Nrros, Dynlt2b, Tfrc, Tnk2, Fyttd1, Lrch3, Iqcg, Rpl35a, Lmln, Snx4, Heg1, Ccdc14, Hspbap1, Pla1a, Adprh, ENSMUSG00000097576, Arhgap31, B4galt4, Tigit, Gm49735,
Rmp64, Abhd10, Plcxd2, Cd96, Bbx, Alcam, Nxpe3, St3gal6, Cldnd1, Riox2, Chmp2b, Gbe1, Gm45029, Usp25, Gm11146, Gm49604, 4930478L05Rik, ENSMUSG00000084746, Gm2349, App, Hemk2, Rwdd2b, Bach1, Gm49704, Synj1,
4931406G06Rik, Il10rb, Ifnar1, Ifngr2, Mrps6, Slc5a3, Gm49711, Smim11, Setd4, Chaf1b, Pigp, Ttc3, Ets2, 1600002D24Rik, Brwd1, ENSMUSG00000117289, Hmgn1, Get1, Prdm15, Zbtb21, A630089N07Rik, Snx9, Synj2, Serac1, Gtf2h5,
Tulp4, Tmem181a, Rnaset2b, Gm49721, Sft2d1, 4930506C21Rik, Gm49987, 1700010I14Rik, Airn, Gm7177, BC002059, Riok2, Gm53028, Fpr2, Fpr3, Zfp677, Zfp51, Gm49691, Zfp948, Zfp994, Zfp944, Zfp758, Zfp946, ENSMUSG00000098164, Zfp13,
Hcfc1r1, Thoc6, Tnfrsf12a, Flywch1, Gm16275, Flywch2, Srrm2, ENSMUSG00000117488, Atp6v0c, Tedc2, Ccnf, Eci1, Mlst8, Hagh, Fahd1, Mrps34, Eme2, Jpt2, Ift140, Cramp1, Lmf1, Jmjd8, Stub1, Rab40c, Axin1,
Luc7l, ENSMUSG00000118107, Bnip1, Phf1, Cuta, Ggnbp1, Bak1, Smim29, ENSMUSG00000116884, Nudt3, Gm49741, Fkbp5, Srpk1, Brpf3, ENSMUSG00000117050, Mtch1, Tmem217, Ccdc167, ENSMUSG00000117434, Gm50226, Btbd9, Gm50240, Glo1, Abcg1, Slc37a1,
ENSMUSG00000118295, Sik1, Pdxk-ps, ENSMUSG00000084600, Rasal3, Zfp871, ENSMUSG00000091968, Zfp811, Gm26693, Zfp799, Zfp870, Cyp4f13, Cyp4f41-ps, Zfp472, Zfp81, Adamts10, Rab11b, ENSMUSG00000090952, Zbtb22, ENSMUSG00000092512, AA388235, Hsd17b8, Brd2, Gm50336, H2-DMb2,
H2-Ob, Gpsm3, Pbx2, Agpat1, Ppt2, Gm20460, Atf6b, Cfb, Ehmt2, 1110038B12Rik, Gm25744, Hspa1l, Hspa1a, Vars1, Vwa7, Msh5, Abhd16a, D17H6S53E, Gm20522, Tnf, H2-Q3, H2-Q7, Cchcr1, Tcf19, Vars2,
Ddr1, ENSMUSG00000092219, Mdc1, Nrm, 2310061I04Rik, Gm16279, ENSMUSG00000092368, ENSMUSG00000092374, Rpp21, Trim39, Polr1has, Polr1h, ENSMUSG00000090556, ENSMUSG00000118642, Cd2ap, Slc25a27, Cyp39a1, Enpp4, Clic5, Supt3, Aars2, Nfkbie, Slc35b2, Hsp90ab1, Gm25008,
Mrpl14, Tmem63b, Gtpbp2, Polh, Xpo5, Polr1c, Yipf3, Tjap1, Zfp318, Dnph1, Srf, Cul7, Rrp36, Mea1, Klhdc3, Ppp2r5d, Pex39, Tbcc, Ubr2, Trerf1, Taf8, Ccnd3, Gm15556, Foxp4, Trem4,
Nfya, Oard1, Mocs1, Gm20540, Rftn1, Efhb, Pot1b, Zfp959, Ebi3, Chaf1a, Ubxn6, Mydgf, Plin3, Uhrf1, Micos13, Ranbp3, Clpp, Dennd1c, Vav1, Adgre1, Nudt12, Man2a1, Vapa, Ppp4r1, Ankrd12,
Washc1, Ddx11, Gm49944, ENSMUSG00000117069, Wdr43, ENSMUSG00000117637, Lbh, Memo1, Slc30a6, Ltbp1, Rasgrp3, Fam98a, Strn, Heatr5b, Gpatch11, Cebpzos, Prkd3, Cdc42ep3, Gm17315, Atl2, Hnrnpll, Gemin6, Thumpd2, Eml4, Mta3,
Haao, ENSMUSG00000117393, Zfp36l2, Epas1, Rhoq, ENSMUSG00000117628, Pigf, Cript, Mcfd2, Ttc7, 4833418N02Rik, Gm22542, Foxn2, Ppp1r21, Gm20939, Cul2, Mtpap, Svil, Zfp438, Rab18, Mpp7, Gm18763, Wac, ENSMUSG00000117505, Mib1,
Rbbp8, Gm50069, Ankrd29, Cabyr, Osbpl1a, Ss18, Mapre2, ENSMUSG00000117504, Zscan30, Zfp35, Ino80c, Rprd1a, Mocos, Iws1, Map3k2, Gypc, Stard4, Epb41l4aos, Gm23639, Fam13b, Cdc23, Ctnna1, Snhg4, Prob1, Sting1,
Cxxc5, ENSMUSG00000100320, Pura, Sra1, Cd14, Tmco6, Ndufa2, Ik, Wdr55, Pcdhgc4, Diaph1, Rnf14, Gm23205, Gnpda1, Spry4, ENSMUSG00000118257, Yipf5, Rbm27, Gm4013, Ticam2, Dtwd2, Gm16283, Lmnb1, Slc12a2, Iigp1c,
Gm4841, F830016B08Rik, Gm50237, Iigp1, Synpo, Ndst1, Tcof1, Arsi, Slc26a2, Arhgef37, Nedd4l, ENSMUSG00000114210, Gm50228, Sec11c, Tubb6, Cep192, 4930549G23Rik, Ldlrad4, Rnmt, Mims1, 4930503L19Rik, Stard6, Smad4, Elac1, Me2,
ENSMUSG00000076229, ENSMUSG00000117754, Lipg, Ctif, Smad2, Atp5f1a, ENSMUSG00000087838, Epg5, Slc14a1, Rbfa, Gm50209, Ctdp1, Nfatc1, 4930445N18Rik, Gm50419, Ptgr3, Cndp2, Timm21, Fbxo15, Socs6, Rttn, Mir6359, Gm2141, Tcirg1, Ndufs8,
Gstp1, Gstp3, Cdk2ap2, Pitpnm1, Coro1b, Rps6kb2, ENSMUSG00000097233, Tbc1d10c, Ppp1ca, Gm50251, Rad9a, Gm30082, ENSMUSG00000117718, Pcx, Lrfn4, Rbm4, Rbm14, Gm21992, Bbs1, Dpp3, Gm54420, Pacs1, Fosl1, Gm31166, Ap5b1,
Rnaseh2c, Rela, Map3k11, Pcnx3, Gm50315, Ehbp1l1, Gm16538, Malat1, Gm37376, ENSMUSG00000043488, Neat1, ENSMUSG00000098974, ENSMUSG00000098986, Pola2, Mrpl49, Fau, Tm7sf2, Sac3d1, Batf2, Ppp2r5b, Men1, Esrra, Gpr137, Bad, Fkbp2,
Stip1, Zfta, Rtn3, Atl3, Slc3a2, Stx5a, Tex54, Nxf1, Hnrnpul2, Uqcc3, Ganab, Eef1g, Gm50324, Gm50345, Fth1, Fads2, Tmem138, Cyb561a3, Cd5, Cd6, Tmem109, ENSMUSG00000101264, AW112010, Ms4a19, Ms4a12,
Ms4a1, Ms4a14, Ms4a6b, Ms4a6d, Stx3, Patl1, Osbp, Psat1, Vps13a, ENSMUSG00000046388, Gm50277, Ostf1, Nmrk1, C730002L08Rik, 1110059E24Rik, Abhd17b, Smc5, Ptar1, Apba1, Tjp2, Fxn, Plpp6, Spata6l, Ermp1, Gm50239,
Ifit2, Kif11, Gm38345, Tbc1d12, Arhgap19, Pgam1, Mms19, Ubtd1, R3hcc1l, Hps1, Gm16244, Got1, Slc25a28, Dnmbp, Bloc1s2, Ndufb8, Slf2, Lzts2, Sfxn3, Fbxw4, Ldb1, 4833438C02Rik, Actr1a, Wbp1l, Borcs7,
Pcgf6, Pdcd11, Atp5mk, Stn1, Gsto1, Gsto2, Xpnpep1, Mxi1, ENSMUSG00000097636, Acsl5, Tcf7l2, Trub1, Slc18a2, Gm29261, Emx2os, Rab11fip2, ENSMUSG00000091378, Grk5, Zfp950, Gm22365, Nmt2, Suv39h2, Cdnf, Msantd7, Hspa14,
Sephs1, Camk1d, Celf2, Gm13256, Itih5, Sfmbt2, Gm36932, Rbm17, Il15ra, Ankrd16, Fbh1, Vim, ENSMUSG00000086340, Mir7655, Dnajc1, Arhgap21, Gm13375, Apbb1ip, Abi1, Spopl, Il1rn, Psd4, Dph7, Pnpla7, Mrpl41,
Tubb4b, Uap1l1, C8g, Fbxw5, Edf1, Phpt1, Rabl6, Snapc4, Gm13563, Inpp5e, Sec16a, 0610009E02Rik, Agpat2, Med22, Rpl7a, Gm23969, Surf4, Stkld1, Cacfd1, Brd3, Gm25541, Gm13421, Mrps2, Ralgds, Tsc1,
Ak8, Spaca9, Rapgef1, ENSMUSG00000048316, Dync2i2, Zer1, Kyat1, ENSMUSG00000075416, Tor1a, BC005624, Usp20, Abl1, Gm13427, LOC139307843, ENSMUSG00000090157, ENSMUSG00000050592, Pomt1, ENSMUSG00000086216, Uck1, Golga2, Swi5, Naif1, Gm37169, St6galnac4, St6galnac6,
Eng, Fpgs, Tor2a, ENSMUSG00000085397, Rabepk, Psmd5, Traf1, ENSMUSG00000083533, Rab14, Ggta1, Ttll11, Pdcl, Strbp, ENSMUSG00000108210, Nr6a1, Rpl35, Gm13470, Epc2, Rbm43, Rif1, Acvr1, Upp2, Tanc1, Wdsub1, Cers6,
Dhrs9, Phospho2, Cfap210, Ubr3, Tlk1, Cybrd1, Dync1i2, Slc25a12, Itga6, Pdk1, Map3k20, Sp3, Sp3os, Ola1, ENSMUSG00000086546, Gm13708, Lnpk, ENSMUSG00000087205, Hoxd13, Nfe2l2, E030042O20Rik, ENSMUSG00000086813, Agps, Plekha3, Cwc22,
Gm22606, Itprid2, Nckap1, Dusp19, Nup35, Gm13686, Calcrl, Selenoh, Med19, Tmx2, Gm28635, Clp1, Slc43a3, Celf1, Ddb2, Arfgap2, Ckap5, Ambra1, Dgkz, Pex16, Cry2, Tspan18, Prr5l, Commd9, Cd44,
Apip, Pdhx, Cat, Abtb2, Caprin1, Qser1, Prrg4, Elp4, Immp1l, Arl14ep, Mettl15, Kif18a, Ccdc34, Lpcat4, Katnbl1, Cdin1, Gm13977, Spred1, Rasgrp1, Srp14, Bmf, Plcb2, Phgr1, Disp2, Knstrn,
Ivd, Knl1, Spint1, Chac1, Chp1, Exd1, Rtf1, Itpka, Rpap1, Gm28042, ENSMUSG00000087458, Jmjd7, Vps39, AV039307, Ttbk2, Ccndbp1, Tubgcp4, Ell3, Serf2, Hypk, Serinc4, Ctdspl2, Mageb3, Spata5l1, Coxfa4l3,
Slc30a4, Myef2, Secisbp2l, Atp8b4, Gm14212, Trpm7, Ap4e1, Ncaph, Stard7, ENSMUSG00000103957, Mrps5, Zfp661, Nphp1, Mtln, Bcl2l11, Morrbid, Zc3h8, Polr1b, Gm14029, Slc20a1, Gm56350, Ckap2l, Gm14023, Stk35, Nop56,
Snord110, Dnaaf9, Adissp, ENSMUSG00000087405, Spef1, Cdc25b, Mavs, ENSMUSG00000082044, Rnf24, Lamr1-ps1, Cds2, Crls1, Gm14104, Gm26227, Snap25, Tasp1, Ndufaf5, Esf1, Kif16b, Kif16bos, Rrbp1, Gm5535, Kat14, Pet117, Polr3f,
Dzank1, Smim26, Nxt1, Gzf1, Cstdc2, Cst7, E130215H24Rik, Pygb, Abhd12, Gins1, Nsfl1c, Srxn1, Tbc1d20, H13, Tpx2, Pdrg1, Xkr7, Nol4l, Commd7, Dnmt3b, ENSMUSG00000079000, Mapre1, E2f1, Chmp4b, Dynlrb1,
Ggt7, Trpc4ap, Edem2, Mmp24os1, Cpne1, Rbm12, Gm28036, Rab5if, 5430405H02Rik, Ndrg3, Dsn1, Ralgapb, Ppp1r16b, Top1, Zhx3, Srsf6, Mybl2, Fitm2, ENSMUSG00000053353, Tomm34, Ube2c, ENSMUSG00000086453, Zswim1, Eya2, Zmynd8,
ENSMUSG00000093063, Arfgef2, ENSMUSG00000083436, B4galt5, Snai1, Ptpn1, Adnp, Nfatc2, Atp9a, Zfp64, Pfdn4, Gm16796, Aurka, Cstf1, Rbm38, Gm20490, Ankrd60, Lsm14b, Slco4a1, Mrgbp, Rtel1, Dnajc5, Zfp512b, Samd10, Pex2,
Zc2hc1a, Gm23592, Il7, Gm16685, Pag1, Zfand1, Snx16, Lrrcc1, Gm5150, Gm37836, Ythdf3, Armc1, Pde7a, ENSMUSG00000082766, ENSMUSG00000048106, Cp, Hps3, Ect2, 1700125G22Rik, Nceh1, Mir3092, Fndc3b, Eif5a2, 1700112D23Rik, Zmat3,
Zfp639, Gnb4, Ndufb5, Mrpl47, Atp11b, Mccc1, Mccc1os, Zfp267, Anxa5, 1810062G17Rik, Mir7009, Exosc9, Bltp1, Spry1, Gm42922, Gm43820, Pgrmc2, ENSMUSG00000103843, D3Ertd751e, Sclt1, Slc7a11, Elf2, Rab33b, Gm38160, 5031434O11Rik,
Gm38200, Mgst2, Maml3, Foxo1, Gm2447, Supt20, Exosc8, Alg5, Rfxap, Spart, Dclk1, Gpr171, P2ry12, Gmps, Ssr3, ENSMUSG00000048916, Mir8120, Lekr1, Gfm1, Ift80, Smc4, Nmd3, Serpini1, Gm25846, Gm24150,
Rapgef2, 6430573P05Rik, Etfdh, 4930579G24Rik, Ctso, Map9, Gm26771, Mnd1, Trim2, Tmem154, Lrba, Dclk2, Fcrl1, Etv3, Sh2d2a, Prcc, Crabp2, Gpatch4, ENSMUSG00000078691, Pmf1, Arhgef2, ENSMUSG00000093390, Gm17146, Rusc1, Clk2,
Gba1, Thbs3, Trim46, Dpm3, Slc50a1, Zbtb7b, Pmvk, Il6ra, Gm42809, Atp8b2, Hax1, Gm19710, Gatad2b, Ilf2, Snapin, S100a3, S100a11, Them4, Pi4kb, Pip5k1a, Cdc42se1, Mllt11, Prune1, Mindy1, Arnt,
Ensa, Ecm1, Tars2, Rprd2, Aph1a, Plekho1, Mtmr11, Bola1, H2ac19, H3c15, Gm20632, ENSMUSG00000106587, Gm20633, H3c14, Gm42743, Gm20628, H2bc18, Fcgr1, Polr3gl, Pex11b, Gm42957, Gm22581, Gm42783, Acp6, Chd1l,
Gm43075, Prkab2, Gm5544, Notch2, Phgdh, Wars2, Man1a2, Trim45, Ptgfrn, Cd2, Atp1a1, Trim33, Gm10964, ENSMUSG00000085754, Gm15471, Ptpn22, Rsbn1, Phtf1, Phtf1os, Magi3, Ppm1j, St7l, Capza1, Rap1a, Wdr77,
Atp5pb, Gm42890, Dennd2d, 2010016I18Rik, Dram2, Cept1, Lrif1, Cd53, AI504432, Ahcyl1, ENSMUSG00000106426, Gstm4, Cyb561d1, Psma5, ENSMUSG00000085102, Fndc7, ENSMUSG00000105371, S1pr1, Gm9889, Extl2, Slc30a7, Vcam1, Cdc14a, Slc72a1, Ptbp2,
Rwdd3, Alg14, F3, Gm43823, ENSMUSG00000057359, Mir760, ENSMUSG00000105057, Usp53, Camk2d, Larp7, Zgrf1, Egf, Ostc, Gm42449, Papss1, Tet2, Gm42567, Slc9b2, Cisd2, Bank1, Ppp3ca, Gm567, Adh5, Metap1, ENSMUSG00000105396,
Pdlim5, Kyat3, Znhit6, 2410004B18Rik, Mcoln2, Zzz3, Rabggtb, ENSMUSG00000065463, Gm43400, Cryz, Tyw3, Ankrd13c, Bpnt2, Fam110b, Ubxn2b, Tox, Rab2a, Chd7, Trp53inp1, Dpy19l4, Rad54b, Pdp1, 1700123M08Rik, Rbm12b2, Tmem64,
Cpne3, Wwp1, Usp45, Bach2, Ankrd6, Gm12366, Aco1, B4galt1, Ube2r2, Gm26049, Fam219a, Dnai1, Sigmar1, Vcp, Stoml2, Atosb, Tesk1, Gne, Pax5, Grhpr, Zbtb5, Trmt10b, Slc25a51, Shb, Stra6l,
Xpa, Trmo, Anp32b, Nans, Coro2a, Tbc1d2, Col15a1, ENSMUSG00000098518, Nr4a3, Erp44, Invs, Zfp189, Mrpl50, Smc2, Smc2os, ENSMUSG00000085654, Ptbp3, ENSMUSG00000046145, Slc31a1, Fkbp15, Alad, Akna, Whrn, Tmem268, Tnfsf15,
Cdk5rap2, Kdm4c, ENSMUSG00000085482, Dmac1, Snapc3, Ccdc171, Dennd4c, Mllt3, Gm12631, Gm13286, ENSMUSG00000086074, ENSMUSG00000054351, Mtap, Tusc1, Ift74, Alg6, Ak4, Dnai4, Pars2, Cyb5rl, Mrpl37, Tmem59, Tceanc2, Yipf1, Czib,
Scp2, Zyg11b, Cc2d1b, Gm12743, Eps15, Stil, Mknk1, Mast2, Gpbp1l1, Nasp, Tesk2, Mutyh, Toe1, ENSMUSG00000086417, Plk3, Dph2, Hyi, Elovl1, Cdc20, Gm12862, Slc2a1, Svbp, Gm12898, Ybx1, Gm37817,
Foxj3, Frg2f1, Ctps1, Nfyc, Smap2, Zmpste24, Ppt1, Cap1, Trit1, Ppie, Ndufs5, Akirin1, Rragc, Gm12905, Fhl3, Inpp5b, Gm12915, Zc3h12a, Mrps15, Oscp1, Stk40, Zmym1, Zmym6, Smim12, Zscan20,
Phc2, Zfp362, Ak2, Rnf19b, 1700086P04Rik, Bsdc1, Marcksl1, Lck, Mir8119, Iqcc, Ptp4a2, Spocd1, Pef1, Epb41, Snora73a, Snhg3, Phactr4, Sesn2, Gm12981, Atp5if1, Gm12999, Dnajc8, Smpdl3b, Ppp1r8, Fgr,
Map3k6, Trnp1, Nudc, Rps6ka1, Cd52, Stmn1, ENSMUSG00000092812, Paqr7, Mtfr1l, Ldlrap1, Maco1, Tmem50a, Clic4, Srrm1, Rcan3, Hmgcl, Pithd1, Gm24362, E2f2, Zfp46, Kdm1a, C1qb, Zbtb40, Usp48, Tmco4,
Mrto4, Emc1, Aldh4a1, Sdhb, Szrd1, Fbxo42, ENSMUSG00000048406, Ddi2, Casp9, Gm13062, Tnfrsf1b, Zfp933, Miip, Fv1, Plod1, 2510039O18Rik, Mthfr, Clcn6, Agtrap, Exosc10, Ube4b, Tmem201, Slc25a33, Spsb1, Eno1,
Tnfrsf9, Dnajc11, Phf13, Klhl21, Gm9768, Rpl22, Kcnab2, Nphp4, Wrap73, Tprg1l, Tnfrsf14, Pank4, Atad3a, Atad3aos, Vwa1, Ints11, Cptp, C1qtnf12, 9430015G10Rik, Agrn, AW011738, Plekhn1, Gatad1, Akap9, Dbf4,
Slc25a40, Abcb1b, Gm5106, Speer4cos, Ptpn12, Gm42660, Armc10, Fbxl13, ENSMUSG00000088359, Gm43566, ENSMUSG00000105987, Rint1, Hycc1, ENSMUSG00000086769, Cdk5, Agap3, ENSMUSG00000104190, Galnt11, ENSMUSG00000054116, Kmt2c, Gm43776, Paxip1, Insig1, Gm26608, Lmbr1,
ENSMUSG00000097561, Il6, Tyms, Hadha, Hadhb, Tmem214, Abhd1, Preb, Mpv17, Eif2b4, Snx17, Nrbp1, Gm9970, Slc4a1ap, Supt7l, Gm10463, Yes1, ENSMUSG00000107277, Pisd, Ctbp1, Maea, Gm43851, Slbp, ENSMUSG00000106834, Letm1,
Nsd2, Poln, Haus3, Fam193a, Tnip2, Slc75a1, Htt, Lrpap1, Tada2b, Cfap184, Gm42507, Mrfap1, Gm42711, Gm42555, Tapt1, Gm42984, Lap3, Fam184b, 9630001P10Rik, Ncapg, 1600023N17Rik, Adgra3, Gm42460, Sepsecs, Zcchc4,
Anapc4, Rbpj, Stim2, Arap2, Rell1, C030018K13Rik, Klhl5, Pds5a, Gm43323, Gm43792, Guf1, ENSMUSG00000107291, Atp10d, Tec, Fryl, Dcun1d4, Snora26, Dancr, Gm43416, Scfd2, Gm18593, Tmem165, Clock, Ppat, Paics,
Rest, Cenpc1, Stap1, Rufy3, Dck, Uso1, Cxcl10, Anxa3, Gm33370, Gm33100, Antxr2, Gm42759, Hnrnpd, Hnrnpdl, ENSMUSG00000088742, Cops4, ENSMUSG00000087786, Gpat3, Cds1, Wdfy3, ENSMUSG00000106492, Thoc2l, Gbp11, Rps15a-ps5, Cdc7,
Gfi1, ENSMUSG00000090030, Gm43592, Tmem175, Gak, Zfp1007, Zfp605, Chfr, Ep400, Pus1, Ulk1, Pitpnb, ENSMUSG00000099219, Gm27680, Srrd, Hps4, Ficd, Selplg, Gm42797, Svop, Alkbh2, Myo1h, Fam222a, Gltp, Tchp,
Git2, Gm57857, 4930519G04Rik, 2210016L21Rik, Dynll1, ENSMUSG00000086368, Srsf9, Sirt4, Pxn, Bicdl1, Gm13842, Fbxo21, ENSMUSG00000088085, Ddx54, Rita1, Trafd1, Gm42020, Naa25, Tmem116, Mapkapk5, Adam1a, Gm42878, Aldh2, Gm42879, Acad12,
Fam216a, Gpn3, Anapc7, Atp2a2, Camkk2, Gm43684, Anapc5, Rnf34, A930024E05Rik, Orai1, ENSMUSG00000106555, Tmem120b, Setd1b, Psmd9, Bcl7a, ENSMUSG00000087336, Mlxip, Gm15747, Vps33a, Clip1, Gm43797, Gm42651, Ccdc62, Mphosph9, Mtrfr,
Gm37415, Kmt5a, Rilpl2, Snrnp35, Tmed2, Atp6v0a2, Ccdc92, Zfp664, Ncor2, Scarb1, Dhx37, Gm43752, Aacs, Nipsnap2, Sumf2, Rabgef1, Rcc1l, B230377A18Rik, Gtf2i, Bud23, Dnajc30, Tbl2, Rhbdd2, Por, Ywhag,
Lrwd1, Alkbh4, Cux1, Fis1, Serpine1, ENSMUSG00000106190, Ufsp1, Mir8116, Epo, Gnb2, ENSMUSG00000090873, Mospd3, ENSMUSG00000105408, ENSMUSG00000029720, Fbxo24, Lrch4, Nyap1, Ppp1r35, Mepce, Cnpy4, Taf6, Mblac1, Lamtor4, Gpc2, Stag3,
Gm43720, Zfp68, Gm42815, Dnaaf5, ENSMUSG00000086873, Gpr146, Mafk, Card11, Wipi2, Zfp316, BC030343, Daglb, Usp42, ENSMUSG00000097287, Tecpr1, Gm43267, Trrap, Arpc1a, Atp5mf, Zkscan14, Rpl21, Gtf3a, Pan3, ENSMUSG00000106899, Gm15408,
Hsph1, Brca2, N4bp2l1, Vps50, Asns, Mios, Rpa3, Umad1, Gm45062, Phf14, Tmem106b, Gpr85, Mdfic, Tes, Gm15473, Fam3c, Wasl, Zfp800, Arf5, Snd1, Gm37940, Smo, Nrf1, Ssmem1, Cep41,
Copg2, ENSMUSG00000085321, Mkln1, Mkln1os, Plxna4os1, Akr1b1, Agbl3, Cyren, Zc3hav1l, Fmc1, Kdm7a, Gm49041, Slc37a3, Mkrn1, Gm10244, Adck2, Ndufb2, Gm16272, Dennd11, Trbj1-4, Trbj1-5, Trbj1-6, Trbj1-7, Zyx, Gm44284,
Gm25283, Rny1, Pdia4, Zfp398, Zfp282, Repin1, Gm44965, Gimap8, ENSMUSG00000108117, Gimap7, Gimap5, Igf2bp3, Fam221a, Pals2, Gm26289, Cycs, 5430402O13Rik, Hibadh, ENSMUSG00000108060, Chn2, Znrf2, Nod1, Gars1, Nt5c3, Vmn1r4,
Herc6, Tigd2, Ndnf, ENSMUSG00000088832, Gadd45a, E230016M11Rik, Rpia, Thnsl2, Krcc1, Mir8112, Cd8b1, Smyd1, Rmnd5a, Rnf103, Kdm3a, Mrpl35, Polr1a, Ptcd3, ENSMUSG00000108371, Usp39, Gm45051, Rnf181, Vamp8, Ggcx, Sh2d6,
Capg, Tmsb10, Mrpl19, Pole4, Wbp1, Mthfd2, Gm43890, Mob1a, Bola3, Tet3, B230319C09Rik, Stambp, Paip2b, Spr, Sfxn5, Egr4, Nat8f4, Tia1, Gm28720, Gm43936, Pcbp1, Gmcl1, Gm44036, Nfu1, Arhgap25,
Gm44198, Aplf, E230015B07Rik, Cnbp, ENSMUSG00000107798, H1f10, Gm5577, ENSMUSG00000106591, Iqsec1, Tmem43, Chchd4, Gm45217, Slc6a6, Nr2c2, Tmf1, Uba3, Arl6ip5, Mitf, Foxp1, Gm20705, Gm44045, Ppp4r2, Gm44439, Setmar, Sumf1,
Itpr1, Arl8b, Gm22591, Ogg1, Gm15492, Jagn1, Creld1, Brk1, Tatdn2, Mbd4, Ift122, ENSMUSG00000092625, Marchf8, Gm44957, Zfp239, Dcp1b, Adipor2, Bcl2l13, Pex26, Iqsec3, Phc1, Gm16556, Slc2a3, Foxj2, Gm26826,
Clec4a1, Clec4a2, C1s1, Lpcat3, Ptpn6, Atn1, Gm45234, Eno2, Tpi1, Gpr162, Lag3, Mlf2, Lpar5, Chd4, Mir7045, 4930417O13Rik, Cd9, ENSMUSG00000101162, Ndufa9, Rad51ap1, Tigar, Gm43635, Gm44190, Cd69, Clec12a,
Clec7a, Klrk1, Klra5, Gm17088, Borcs5, Dusp16, Crebl2, Cdkn1b, Gprc5a, Atf7ip, Gm44140, H2aj, ENSMUSG00000105415, Wbp11, Strap, Dera, Recql, Golt1b, Kcnj8, Cmas, C2cd5, Irag2, ENSMUSG00000087277, Gm44428, Tuba3b,
Klhl42, Caprin2, ENSMUSG00000085355, Gm44151, Leng1, Gm15929, Tsen34, Mboat7, Rps9, Lair1, Leng8, D030047H15Rik, Gm18973, Tmem238, Ube2s, Isoc2b, Zfp579, Zfp580, Gm45069, ENSMUSG00000109080, Zfp582, Zfp28, Gm20715, Zscan22, Rnf225,
1810019N24Rik, Zfp324, Zfp446, Ube2m, ENSMUSG00000087915, Bicra, Napa, Kptn, Meis3, Dhx34, Inafm1, Bbc3, Zc3h4, Tmem160, Slc1a5, Strn4, Fkrp, Prkd2, Mill2, Six5, Fbxo46, Qpctl, Snrpd2, Vasp, Fosb,
Gm44698, Polr1g, Ppp1r13l, Mark4, Trappc6a, Bloc1s3, Ppp1r37, Relb, Clptm1, Tomm40, Lncob1, Zfp180, Zfp93, Zfp94, Kcnn4, Irgq, Gm53033, Xrcc1, Cic, 4732471J01Rik, Ccdc97, Numbl, ENSMUSG00000084974, Sptbn4, Blvrb,
Sertad1, Akt2, ENSMUSG00000108592, Ttc9b, Zfp607b, Zfp607a, Zfp850, Fbl, ENSMUSG00000109015, Dyrk1b, Timm50, Rps16, ENSMUSG00000077711, Plekhg2, Paf1, Med29, Pak4, Samd4b, Mrps12, Sars2, Sirt2, Nfkbib, Rinl, Ech1, Actn4,
Map4k1, Eif3k, Rasgrp4, Yif1b, Spint2, Dpf1, Zfp790, Zfp27, Mir7668, Zfp383, Zfp74, ENSMUSG00000063623, Zfp14, Capns1, Alkbh6, Hcst, Psenen, U2af1l4, Gm49396, Kmt2b, Mir3569, Cox6b1, Tmem147, Tmem147os, ENSMUSG00000097750,
Fxyd5, Gm10640, Gramd1a, ENSMUSG00000104113, Gpi1, Gm12758, ENSMUSG00000086526, Pepd, ENSMUSG00000093153, Nudt19, Pdcd5, Dpy19l3, Zfp507, E130304I02Rik, Ccne1, Zfp619, Gm33989, AI987944, Gm17102, 2610021A01Rik, Zfp715, Siglecg, Cd33, Zfp719, Ctu1,
ENSMUSG00000108783, Klk1b11, Gm45135, 1700008O03Rik, Josd2, Emc10, Garin5a, Napsa, Fuz, Gm15545, Prmt1, Prr12, Gm45713, Flt3l, Kash5, Snrnp70, Nucb1, Ppp1r15a, ENSMUSG00000003271, ENSMUSG00000109602, Cyth2, Gm45444, Grin2d, Emp3, Odad1,
Gm45442, Saal1, Ldha, Uevld, Zdhhc13, Prmt3, Fancf, Svip, Tubgcp5, Cyfip1, Nipa2, ENSMUSG00000087178, Nsmce3, Tm2d3, Adamts17, Mef2a, Igf1r, Gm44686, Chaserr, Gm44738, Slco3a1, ENSMUSG00000087896, AU020206, Klhl25, Det1,
ENSMUSG00000108791, Abhd2, ENSMUSG00000108387, Kif7, Gm21057, Gm45206, Cib1, Gdpgp1, Rccd1, Fes, Gm44851, Blm, Iqgap1, Gm44967, Cpeb1, ENSMUSG00000109401, 3110040N11Rik, Gm45845, Gm45016, Tm6sf1, Gm45014, Stard5, Gm16638, Gm45838, Abhd17c,
ENSMUSG00000097016, Zfand6, 2610206C17Rik, Tmem126b, Ccdc90b, Ankrd42, Gm37008, Pcf11, Nars2, C230038L03Rik, Alg8, Ints4, Capn5, Lrrc32, Thap12, ENSMUSG00000086477, Rnf169, Ppme1, C2cd3, Relt, Fchsd2, ENSMUSG00000110301, Art2b, Gm45319, Lamtor1,
Tomt, Numa1, Il18bp, Nup98, Gm45399, Or51r1, Gm24846, ENSMUSG00000098399, Tpp1, Dchs1, Gvin1, Akip1, Sbf2, Adm, Ampd3, B430319F04Rik, Ctr9, Usp47, Bmal1, Btbd10, Rras2, Pde3b, 4933406I18Rik, A730082K24Rik, 1110004F10Rik,
ENSMUSG00000087621, Pik3c2a, ENSMUSG00000108461, Xylt1, Gm45153, Gm23229, Coq7, Gde1, Ccp110, Knop1, Iqck, Mosmo, ENSMUSG00000097343, Eef2k, Mettl9, ENSMUSG00000053358, Ubfd1, Ears2, Ndufab1, Kdm8, Il4ra, Gm45141, Il27, Coro1a, Ypel3,
ENSMUSG00000055323, Taok2, Cdipt, Cdiptos, Pagr1a, Pagr1b, AI467606, Mylpf, Tbc1d10b, Itgal, Zfp768, Zfp747, Zfp764l1, Zfp764, Zfp689, B130055M24Rik, Srcap, 1700008J07Rik, Phkg2, Gm28198, Rnf40, Cfap119, Zfp629, Ctf2, Setd1a,
Gm21974, Vkorc1, Bckdk, Pycard, Gm45205, Tial1, Gm32816, Gm44674, Ate1, Nsmce4a, Pstk, Acadsb, Ikzf5, Bub3, Chst15, Gm10584, ENSMUSG00000109137, Oat, Lhpp, Fam53b, Eef1akmt2, Zranb1, Uros, Bccip, Dhx32,
Fank1, Ptpre, Glrx3, Bnip3, Gm16201, Spef1l, Echs1, Paox, Bet1l, Ric8a, Ifitm2, Gm45717, Gatd1, Pidd1, Pnpla2, Tollip, Ctsd, Syt8, Lsp1, Cd81, R74862, Kcnq1ot1, Cars1, ENSMUSG00000086828, Tnfrsf26,
E230032D23Rik, LTO1, Bc1, Arhgef18, Mcoln1, Pnpla6, Fcer2a, Map2k7, Gm49320, Zfp958, Arglu1, Mir7654, ENSMUSG00000109291, Rab20, ENSMUSG00000096957, Cars2, Tubgcp3, 4931415C17Rik, Atp11a, Fbxo25, Erich1, ENSMUSG00000074461, Gm21769, 2610005L07Rik, Nek3,
Ckap2, Vps36, Slc25a15, 1810012K16Rik, Polb, Ikbkb, Gpat4, ENSMUSG00000103925, Gins4, Plpp5, Ddhd2, Gm17484, Pomk, Fnta, Gm45411, Thap1, Zfp703, Erlin2, Rab11fip1, Eif4ebp1, Wrn, Purg, Ubxn8, Leprotl1, Eri1,
Mfhas1, Gm38414, Fgf20, Micu3, Mir7666, Mtmr7, Pcm1, Asah1, Lrp2bp, Ankrd37, Casp3, Primpol, Ing2, ENSMUSG00000074357, Vegfc, Fbxo8, Cep44, Nek1, Cbr4, Palld, Msmo1, Gm45345, Tma16, Gm32568, Ints10,
Lpl, Zfp869, Zfp963, Sugp1, Mau2, Borcs8, Rfxank, ENSMUSG00000079033, Armc6, Sugp2, Crtc1, Rex1bd, Isyna1, Jund, ENSMUSG00000080058, Pde4c, Ifi30, ENSMUSG00000110575, Il12rb1, Arrdc2, Rpl18a, Map1s, Myo9b, Haus8, Nr2f6,
Babam1, Ankle1, Dda1, Gtpbp3, Mvb12a, Niban3, Colgalt1, Jak3, Zfp709, Zfp882, Zfp961, Tpm4, Fam32a, Klf2, Calr3, 1700030K09Rik, Med26, Zfp827, Mmaa, ENSMUSG00000097174, Smad1, Otud4, Gm45872, Inpp4b, Ndufb7,
Tecr, Gm18001, Ddx39a, Adgre5, Adgrl1, Asf1b, Gm10644, Brme1, Cc2d1a, Gm26887, Mir27a, Mir24-2, Mir23a, Gm26532, Mir3074-2, Zswim4, Yju2b, Ier2, Trmt1, Gadd45gip1, Calr, ENSMUSG00000087685, Rnaseh2a, Junb, Get3,
Tnpo2, Wdr83, Wdr83os, Man2b1, Dnaja2, ENSMUSG00000098434, Heatr3, ENSMUSG00000055968, Mir7071, Rbl2, Aktip, Amfr, Bbs2, Psme3ip1, Rspry1, Ciapin1, Coq9, Usb1, Zfp319, Csnk2a2, Gins3, Ndrg4, Slc38a7, Cklf, Dync1li2,
ENSMUSG00000110630, Pdp2, Phaf1, Matcap1, ENSMUSG00000110611, Fhod1, Slc9a5, Zdhhc1, Cenpt, Thap11, Dpep2, Nfatc3, Slc7a6, Slc7a6os, Prmt7, Zfp90, ENSMUSG00000054069, Vps4a, Gm16208, Pdf, Wwp2, Phlpp2, Gm17344, Cmtr2, Cog4,
Sf3b3, Exosc6, Pdpr, ENSMUSG00000084808, Rfwd3, Gabarapl2, Adat1, 4933408N05Rik, Dynlrb2, Cdyl2, Atmin, Sdr42e1, Hsbp1, Mlycd, Dnaaf1, Hsdl1, Cotl1, Klhl36, Gins2, ENSMUSG00000097773, Irf8, Foxf1, Mthfsd, Slc7a5, ENSMUSG00000074052,
Cyba, Aprt, Chmp1a, Spata33, Dbndd1, Galnt2, Map10, ENSMUSG00000110498, Gm26397, Tomm20, Nrp1, Mir1903, Itgb1, Zfp1006, Gm32856, Gm11168, Gm10718, Gm17535, Mmp13, Yap1, Gm45494, Jrkl, Ccdc82, Maml2, ENSMUSG00000111097,
Izumo1r, Cep295, Icam5, Mir1900, Gm47079, Raver1, ENSMUSG00000086016, ENSMUSG00000111497, Tyk2, ENSMUSG00000097439, Atg4d, Cdkn2d, Ilf3, Qtrt1, Gm16853, Dnm2, Tmed1, Smarca4, Ldlr, ENSMUSG00000097155, Spc24, Swsap1, Acp5, Zfp809, Zfp810,
Matcap2, Bbs9, Vps26b, Ncapd3, Zbtb44, ENSMUSG00000111673, St14, Gm31871, Gm27240, Tirap, Rpusd4, Sir2l1, Cdon, Chek1, Stt3a, Gm26787, Slc37a2, Gm48081, Siae, Spa17, Vwa5a, Gramd1b, Ubash3b, ENSMUSG00000110747, ENSMUSG00000086360,
Sc5d, Tbcel, Usp2, Rnf26, Gm26737, Gm49380, C2cd2l, Dpagt1, Hmbs, Hyou1, ENSMUSG00000111088, Slc37a4, Rps25, Trappc4, Cxcr5, Ddx6, Arcn1, Tmem25, Gm48702, Cd3d, Mpzl3, Gm48840, Jaml, Cep164, Pcsk7,
Rnf214, Sidt2, Pafah1b2, Sik3, Gm5617, Rbm7, Zw10, ENSMUSG00000105991, Sdhd, Timm8b, Alg9, Fdx1, Gm47957, Ddx10, 4930550C14Rik, Acat1, Idh3a, Dnaja4, Etfa, Rcn2, Pstpip1, Gm37842, Imp3, Ptpn9, Neil1,
Ppcdc, Fam219b, ENSMUSG00000097445, Ulk3, Csk, Edc3, Clk3, Adpgk, Myo9a, Senp8, Gm20275, ENSMUSG00000052143, Snapc5, Tipin, Rab11a, Dennd4a, Ints14, ENSMUSG00000095892, Clpx, Spg21, Plekho2, Pclaf, Ppib, Snx1, Ciao2a,
Herc1, Rab8b, Lactb, Tpm1, Gm47047, Rnf111, Gm10642, Adam10, Zfp280d, Gm27253, Mns1, Gm44503, Dnaaf4, ENSMUSG00000096559, Ccpg1, Pierce2, Myo5a, Leo1, Lrrc1, ENSMUSG00000099094, Gclc, Fbxo9, ENSMUSG00000065037, C920006O11Rik, ENSMUSG00000087052,
Mto1, Gm17324, Lca5, Ibtk, ENSMUSG00000103715, Ube3d, Zfp949, Gm26461, 9430037G07Rik, 9330159M07Rik, Gm26611, Tmed3, Morf4l1, Tbc1d2b, Plscr1, Plscr2, Plod2, B430319G15Rik, Atr, 1700065D16Rik, C78334, Atp1b3, ENSMUSG00000102097, Slc25a36, Copb2,
ENSMUSG00000051074, Faim, Cep70, Gm38327, Stag1, Gm38297, Uba5, Acad11, Aste1, Nek11, Twf2, Dusp7, Acy1, Parp3, Tex264, Rbm15b, Manf, ENSMUSG00000090207, Cish, Gm17040, Rassf1, ENSMUSG00000102300, Tusc2, Ifrd2, Gm16343,
ENSMUSG00000102324, Mon1a, Inka1, Amigo3, Rnf123, Rhoa, Tcta, Gpx1, Gm37401, Qars1, Qrich1, Ndufaf3, ENSMUSG00000092915, ENSMUSG00000103103, Mir191, Dalrd3, Wdr6, P4htm, Slc25a20, Ip6k2, Nckipsd, Uqcrc1, Plxnb1, Cdc25a, Gm4644,
Smarcc1, Mir6236, Elp6, Setd2, Ccdc12, Prss43, Lrrfip2, Arpp21, Gpd1l, Stt3b, Gm33460, Golga4, Plcd1, Exog, 4930516B21Rik, Csrnp1, Ccr8, Gm24044, 5830454E08Rik, ENSMUSG00000110730, Ulk4, ENSMUSG00000110863, Vipr1, Lyzl4, Nktr,
Tcaim, Sacm1l, Lztfl1, Cxcr6, Gm2774, 2010315B03Rik, Usp27x, Gm14379, Wdr45, Gm45208, Gripap1, Slc35a2, Pqbp1, Timm17b, Suv39h1, Was, Ebp, B630019K06Rik, Lancl3, Atp6ap2, 1810030O07Rik, Med14, Gm14634, Ddx3x, Kdm6a,
Slc9a7, Jade3, Uba1, Cdk16, Usp11, Araf, Zfp182, Wdr44, Dock11, Pgrmc1, Ube2a, Nkrf, Septin6, Upf3b, Zbtb33, Gm37564, Sash3, Bcorl1, Aifm1, Zfp280c, Slc25a14, Enox2, Rap2c, A630012P03Rik, Zfp449,
Mmgt1, Cd40lg, Arhgef6, Atp11c, Tmem185a, Mtm1, Mtmr1, Zfp275, Arhgap4, Naa10, Irak1, Mir718, Mir5132, Flna, Emd, Rpl10, Fam50a, Slc10a3, G6pdx, Dkc1, Mpp1, F8, Fundc2, Vbp1, Dxz4,
Prkx, Prrg1, Pdk3, Eif2s3x, Klhl15, Fam90a1b, Apoo, Spin4, Arhgef9, Amer1, Msn, Efnb1, Snx12, Foxo4, Il2rg, ENSMUSG00000092463, Zmym3, Ogt, Ercc6l, ENSMUSG00000098262, Ftx, ENSMUSG00000099126, Slc16a2, Zdhhc15, Atrx,
Magt1, Cox7b, Cysltr1, P2ry10, Brwd3, Hmgn5, Apool, Nox1, Cenpi, Timm8a1, Rpl36a, Armcx4, B230119M05Rik, Armcx6, Gprasp1, Armcx5, Prps1, Nxt2, Ammecr1, Alg13, Vcf2, Apex2, Gnl3l, Fam120c, A230072E10Rik,
Phf8, Huwe1, Ribc1, Smc1a, Kdm5c, Tspyl2, Rragb, Ubqln2, Sat1, Acot9, Prdx4, Sms, Eif1ax, Bclaf3, Sh3kbp1, Cdkl5, Txlng, Ap1s2, Zrsr2, ENSMUSG00000089471, Piga, Gemin8, Gm1720, ENSMUSG00000087340, Prps2
